Organism: Caenorhabditis elegans
Source: WormBase phenotype annotations

Genes whose perturbation gives this phenotype (33):
- adt-2 (A disintegrin and metalloproteinase with thrombospondin motifs adt-2;Peptidase M12B domain-containing protein): (allele) WBPaper00038069; (RNAi) WBPaper00038069
- bli-1 (Cuticle collagen bli-1): (allele) WBPaper00005747
- bli-3 (Dual oxidase 1): (allele) WBPaper00005747; (RNAi) WBPaper00005747
- bli-5 (Kunitz-type protein bli-5): (allele) WBPaper00005747; (RNAi) WBPaper00027125
- calu-1 (EF-hand domain-containing protein;Reticulocalbin-3): (allele) WBPaper00035135
- cut-6 (Cuticlin-6): (RNAi) WBPaper00025242
- cuti-1 (Protein cuti-1): (RNAi) WBPaper00033062
- dph-2 (2-(3-amino-3-carboxypropyl)histidine synthase subunit 2): (allele) WBPaper00005747
- dpy-10 (Cuticle collagen dpy-10): (RNAi) WBPaper00053771
- dpy-11 (Thioredoxin-related transmembrane protein 1): (allele) WBPaper00005747
- dpy-13 (Cuticle collagen dpy-13): (allele) WBPaper00005747
- dpy-17 (Cuticle collagen dpy-17): (allele) WBPaper00005747
- dpy-18 (Prolyl 4-hydroxylase subunit alpha-1): (allele) WBPaper00005747
- dpy-2 (Cuticle collagen dpy-2): (allele) WBPaper00000465; (allele) WBPaper00005747; (RNAi) WBPaper00053771
- dpy-3 (Nematode cuticle collagen N-terminal domain-containing protein): (allele) WBPaper00000465; (RNAi) WBPaper00053771
- dpy-4 (Nematode cuticle collagen N-terminal domain-containing protein): (allele) WBPaper00005747
- dpy-5 (Cuticle collagen dpy-5): (allele) WBPaper00005747
- dpy-7 (Cuticle collagen dpy-7): (allele) WBPaper00000465; (allele) WBPaper00005747; (RNAi) WBPaper00053771
- dpy-8 (Nematode cuticle collagen N-terminal domain-containing protein): (allele) WBPaper00000465; (allele) WBPaper00005747
- dpy-9 (Nematode cuticle collagen N-terminal domain-containing protein): (allele) WBPaper00005747
- duox-2 (NAD(P)H oxidase (H2O2-forming)): (RNAi) WBPaper00005747
- lon-1 (Protein lon-1;SCP domain-containing protein): (allele) WBPaper00005747
- lon-2 (LONg): (allele) WBPaper00005747
- lon-3 (Cuticle collagen lon-3): (allele) WBPaper00005747
- nhr-25 (Nuclear hormone receptor family member nhr-25): (RNAi) WBPaper00024664
- prp-40 (Pre-mRNA-processing factor 40 homolog B;WW domain-containing protein ZK1098.1): (RNAi) WBPaper00005747
- rol-6 (Cuticle collagen rol-6): (allele) WBPaper00000465
- sma-2 (Dwarfin sma-2;MH2 domain-containing protein): (allele) WBPaper00005747
- sqt-1 (Cuticle collagen sqt-1): (allele) WBPaper00000465; (allele) WBPaper00005747; (RNAi) WBPaper00005747
- sqt-2 (Nematode cuticle collagen N-terminal domain-containing protein): (allele) WBPaper00000465; (allele) WBPaper00005747
- sqt-3 (Collagen triple helix repeat protein;Cuticle collagen 1): (allele) WBPaper00000465; (allele) WBPaper00005747; (RNAi) WBPaper00005747
- T14B4.19 (Tantalus domain-containing protein): (allele) WBPaper00000465; (allele) WBPaper00005747; (RNAi) WBPaper00053771
- trpp-3 (Trafficking protein particle complex subunit 3 homolog): (RNAi) WBPaper00005747

Phenotype: annulae morphology variant
Animals exhibit variations in the circumferential pattern of ridges in the outer cortical layer of the cuticle, compared to that observed in control animals of the same developmental stage.
Identifier: WBPhenotype:0001517
Parent terms: is a cuticle morphology variant; is a cell component morphology variant
